Organism: Arabidopsis thaliana
Source: Gene Ontology annotations
Aspect: molecular function
Evidence codes: IDA direct assay; IEA electronic annotation

Genes annotated directly (2):
- IP5PI: enables, IDA PMID:11402208; IEA
- IP5PII: enables, IDA PMID:11340187; IEA

Genes annotated directly: enables, IEA (10):
5PTase12, 5PTASE13, AT1G71710, AT2G01900, AT2G37440, AT3G63240, AT5G04980, BST1, CVL1, CVP2

Further genes annotated to more specific terms (2):
- 5PTase14 (endonuclease/exonuclease/phosphatase family protein)
- FRA3 (Endonuclease/exonuclease/phosphatase family protein)

GO term: inositol-polyphosphate 5-phosphatase activity
Catalysis of the reactions: D-myo-inositol 1,4,5-trisphosphate + H2O = myo-inositol 1,4-bisphosphate + phosphate, and 1D-myo-inositol 1,3,4,5-tetrakisphosphate + H2O = 1D-myo-inositol 1,3,4-trisphosphate + phosphate.
Identifier: GO:0004445
Parent terms: is a inositol trisphosphate phosphatase activity
Child terms with annotated genes: inositol-1,4,5-trisphosphate 5-phosphatase activity (6); inositol-1,3,4,5-tetrakisphosphate 5-phosphatase activity (2)
